GNF-PF-5114
Homo sapiens, DGIdb

Targets (9):
- ALDH1A1 (aldehyde dehydrogenase 1 family member A1): DTC
- ALOX15 (arachidonate 15-lipoxygenase): DTC
- ALOX15B (arachidonate 15-lipoxygenase type B): DTC
- BAZ2B (bromodomain adjacent to zinc finger domain 2B): DTC
- EHMT2 (euchromatic histone lysine methyltransferase 2): DTC
- L3MBTL1 (L3MBTL histone methyl-lysine binding protein 1): DTC
- MAPT (microtubule associated protein tau): DTC
- RECQL (RecQ like helicase): DTC
- THRB (thyroid hormone receptor beta): DTC
